# T-helper 17 cell lineage commitment

Organism: Mus musculus
Source: Gene Ontology annotations
Aspect: biological process
Evidence codes: IDA direct assay; IEA electronic annotation; IMP mutant phenotype; ISO sequence orthology; TAS traceable author statement

The process in which a CD4-positive, alpha-beta T cell becomes committed to becoming a T-helper 17 cell, a CD4-positive, alpha-beta T cell with the phenotype RORgamma-t-positive that produces IL-17.

Genes annotated directly (9):
- Batf (basic leucine zipper transcription factor, ATF-like): involved in, IMP PMID:19578362; IMP PMID:22983707
- Il6 (interleukin 6): involved in, IMP PMID:16990136; IDA PMID:27893700; ISO
- Il6ra (interleukin 6 receptor, alpha): involved in, IDA PMID:27893700
- Irf4 (interferon regulatory factor 4): involved in, IMP PMID:22983707
- Ly9 (lymphocyte antigen 9): involved in, IEA; ISO
- Otud5 (OTU domain containing 5): acts upstream of or within, IMP PMID:25470037
- Slamf6 (SLAM family member 6): involved in, ISO
- Stat3 (signal transducer and activator of transcription 3): involved in, IMP PMID:28065600
- Tgfb1 (transforming growth factor, beta 1): involved in, TAS PMID:18368049

Identifier: GO:0072540
Synonyms: T-helper 17 cell fate commitment; Th17 cell lineage commitment; Th17 fate commitment
Parent terms: is a T-helper cell lineage commitment; part of T-helper 17 cell differentiation
